pronuclear nuclear appearance variant emb
Caenorhabditis elegans, WormBase phenotype annotations

The shape and size of nuclei as well as the distribution of nucleoporins are strongly affected.

Identifier: WBPhenotype:0001374
Parent terms: is a embryonic cell organization biogenesis variant
Child terms with annotated genes: pronuclear nuclear appearance defective early emb (181)

Genes whose perturbation gives this phenotype (4):
- baf-1 (Barrier-to-autointegration factor 1): (allele) WBPaper00003469
- mel-28 (Protein mel-28): (allele) WBPaper00003469
- pna-2: (allele) WBPaper00003469
- ran-2 (Ran GTPase-activating protein 2): (allele) WBPaper00003469

Further genes annotated to more specific terms (178):
acs-3 air-1 air-2 anc-1 aos-1 arp-1 aspm-1 atad-3 atln-1 atn-1 attf-2 ben-1 bir-1 cap-2 cdc-25.1 cdk-1 chs-1 cin-4 cks-1 cmd-1 cpg-1 cpg-2 cpsf-2 cpsf-4 csg-1
csg-2 csg-4 csg-6 csg-7 csg-8 cul-2 cul-3 cyb-1 cyb-2.1 cyb-2.2 cye-1 cyk-4 dad-1 dhc-1 dlc-1 dli-1 dmo-2 dmo-5 dmo-6 dnc-1 dnc-2 dnc-4 dnc-5 dyci-1 dyrb-1
elb-1 elc-1 emb-27 emb-30 emb-34 emb-8 F33D11.10 faf-1 fars-1 gex-3 gna-2 goa-1 gpa-16 gpb-1 gpc-2 gpr-1 gpr-2 gtf-2H3 icp-1 ify-1 ima-2 imb-1 K06A5.2 K07C11.11 klp-15
klp-16 klp-18 knl-2 knl-3 let-754 let-99 lin-5 lis-1 lmn-1 mbk-2 mei-1 mei-2 memi-3 mesp-1 mix-1 mlc-4 mtr-4 ndc-80 npl-4.1 npl-4.2 npp-1 npp-10 npp-11 npp-13 npp-19
npp-2 npp-22 npp-4 npp-6 npp-7 npp-8 npp-9 nud-1 nup-1 nup-2 nxt-1 ooc-5 ostd-1 par-5 pfd-2 pfd-3 pfd-5 pid-3 pll-1 pnm-2 pnm-3 pnm-4 pnm-5 pnm-6 pola-1
pole-3 ptr-2 puf-3 R06C1.15 ran-1 ran-3 ran-4 rbx-1 rga-3 rnr-1 rnr-2 rot-1 rpa-1 rsa-1 ruvb-1 ruvb-2 samp-1 sart-3 sds-22 sep-1 smc-4 spcs-1 spd-2 spd-5 spe-42
such-1 syf-1 T04A8.7 T10B5.3 T16G12.1 tac-1 tba-1 tba-2 tba-4 tbb-1 tbb-2 tbg-1 top-2 txdc-9 ubc-12 unc-37 unc-45 unc-83 unc-84 vrk-1 wdr-20 wve-1 xpo-2 Y19D2B.1 ZK1127.5
ZK688.9 zyg-11 zyg-9
